Organism: Escherichia coli K-12
Source: Gene Ontology annotations
Aspect: biological process
Evidence codes: IBA biological aspect of ancestor

Genes annotated directly: involved in, IBA (4):
patD, feaB, astD, puuC

Further genes annotated to more specific terms (27):
- eutJ (putative ethanolamine utilization chaperonin EutJ)
- eutN
- eutL (putative structural protein, ethanolamine utilization microcompartment)
- puuP (putrescine:H(+) symporter PuuP)
- sad (succinate semialdehyde dehydrogenase (NAD(P)(+)) Sad)
- eutE (acetaldehyde dehydrogenase (acetylating) EutE)
- eutB (ethanolamine ammonia-lyase subunit alpha)
- puuB (gamma-glutamylputrescine oxidase)
- puuD (gamma-glutamyl-gamma-aminobutyrate hydrolase)
- puuR (DNA-binding transcriptional repressor PuuR)
- eutP (putative ethanolamine utilization acetate kinase EutP)
- eutM
- eutQ (putative ethanolamine utilization acetate kinase EutQ)
- eutA (ethanolamine ammonia-lyase reactivase EutA)
- eutG (putative alcohol dehydrogenase EutG)
- puuE (4-aminobutyrate aminotransferase PuuE)
- eutH (putative ethanolamine permease EutH)
- eutK (putative structural protein, ethanolamine utilization microcompartment)
- speG (spermidine N-acetyltransferase)
- eutD (phosphate acetyltransferase EutD)
- puuA (glutamate-putrescine ligase)
- eutT (putative ethanolamine utilization cobalamin adenosyltransferase)
- patA (putrescine aminotransferase)
- eutS
- tynA
- eutR (putative DNA-binding transcriptional regulator EutR)
- eutC (ethanolamine ammonia-lyase subunit beta)

GO term: amine catabolic process
The chemical reactions and pathways resulting in the breakdown of any organic compound that is weakly basic in character and contains an amino or a substituted amino group. Amines are called primary, secondary, or tertiary according to whether one, two, or three carbon atoms are attached to the nitrogen atom.
Identifier: GO:0009310
Synonyms: amine breakdown; amine catabolism; amine degradation
Parent terms: is a catabolic process; is a amine metabolic process
Child terms with annotated genes: biogenic amine catabolic process (30)
